esophageal atresia
Saccharomyces cerevisiae S288C, Alliance of Genome Resources disease annotations

Congenital abnormality characterized by the lack of full development of the ESOPHAGUS that commonly occurs with TRACHEOESOPHAGEAL FISTULA. Symptoms include excessive SALIVATION; GAGGING; CYANOSIS; and DYSPNEA.

Identifier: DOID:10485
Synonyms: congenital atresia of esophagus; congenital imperforate esophagus; Esophageal Atresias; imperforate esophagus; oesophageal atresia
Parent terms: is a esophageal disease; is a Digestive System Abnormalities
Evidence codes: IEA electronic annotation

Associated genes (1):
- SNU114 (U5 snRNP GTPase SNU114): implicated via orthology, IEA based on EFTUD2 (Hsa)
